Organism: Mus musculus
Source: Enrichr library Allen Brain Atlas
Set type: genes expressed above or below the brain average in a brain structure
Resource: http://www.brain-map.org/

Up-regulated or higher (301):
A2ml1, Abcd2, Abhd14a, Acap3, Acsm3, Actr8, Acvr1b, Acvr1c, Adat1, Adrb1, Afap1l1, Alg6, Amdhd1, Ankrd34a, Ap4s1, Apbb3, Aqp2, Arfip1, Arhgap20, Arl16, Arl5c, Arpp19, Atg9a, Atoh8, Atrx,
Atxn1, Bmf, Bmp1, C11ORF68, C12ORF45, C15ORF40, C16ORF91, C17ORF59, C17ORF96, C2ORF69, Cacng3, Cadm2, Camk1g, Capn5, Casc3, Ccin, Cdc26, Cdh10, Cdh12, Cdk1, Cebpe, Cggbp1, Chmp4c, Chmp7, Chrm3,
Chst7, CLEC18B, Clps, Cpne8, Cry2, Ctdp1, Ctnna2, Ctnnd2, Ctu1, Cyrib, D130043K22Rik, Dact2, Dclre1c, Dctn6, DEFB116, Dgki, Dhh, Dkkl1, Dlgap3, Dnajc14, Dnase1l2, Dpp3, Dpy19l1, Dr1, Dtwd1,
Dtx4, Dusp3, Dyrk2, E2f8, Echdc1, Egfl7, Egln1, Egr4, Eid2, Emx1, Ephb6, Evc, Exoc8, Extl1, Fadd, Fam131b, FAM205A, Fat3, Fcer2a, Fgfr1op2, Fhod3, Fubp3, Gadd45b, Gatad2b, Gbp5,
Gca, Gins1, Gins2, Gipc1, Glt8d2, Gnrhr, Golga2, Gramd4, Gsg1l, H1f3, Hcfc2, Hecw2, Hes5, Hhipl1, Hkdc1, Hmgcr, Hmmr, Hoxc12, Hpgds, Hs3st2, Htr2a, Ier5, Ifitm5, Il17ra, Il1rapl2,
Inpp5d, Irf2, Itgav, Itpa, Jsrp1, Katnal1, Kcna6, Kcnb1, Kcnh3, Kcnh7, Kcnq5, Kcnv1, KIAA1715, Klf10, Klk5, Kpna3, Krt77, Ltk, Man1a2, Man1c1, Mboat2, Melk, Hgf, Mllt3, Mmp17,
Mras, Mrpl38, Mrpl48, Mrps17, Myl4, Nanos1, Nectin3, Ngrn, Nherf4, Nlgn1, Nlk, Nol4, Nt5c, Nubp1, Ociad2, Oip5, Opcml, Opn1sw, Or10j5, OR7A17, Oxsm, Pak5, Pcdhb4, Pclo, Pcnp,
Pdzrn3, Pir, Pak1, Pld4, Plxna2, Poldip2, Ppm1k, Ppp1r35, Ppp1r37, Prex1, Prickle1, Prkcb, Psmc3, Psmg3, Ptpn11, Pyroxd2, Qtman, Rab11fip2, Rab39b, Rab6a, Ranbp3, Raph1, Rasal2, Rassf3, Rb1,
Rexo1, Rgs13, Rgs20, Rnf146, Rnf8, Rpap3, Rps6ka3, Rragd, Rxrg, Rxylt1, Satb2, Cd36, Scube1, Sel1l3, Sele, Selenok, Sephs2, Septin1, Septin8, Sgsm3, Sh3bgrl3, Sidt1, Sirt6, Slc10a2, Slc17a5,
Slc44a3, Slc9a9, Smtnl1, Smyd3, Smyd5, Snrnp35, Snw1, Soat2, Spry2, Srpk2, Srpx, St6gal2, Stap1, Stard3, Stard8, Stat4, Susd5, Sytl2, Tbc1d30, Tcf21, Tecpr2, Tex28, Tfec, Thnsl1, Thpo,
Tlnrd1, Tmeff1, Tmem132d, Tmem14a, Tmem151a, Tmem196, Tmem214, Tmem215, Tmem42, Tmem45a, Tmem63c, Tnfrsf11a, Tnfrsf18, Tnnc1, Trak2, Triap1, Tsga10ip, Tspan14, Tspan5, Ttbk1, Ttc13, Ttc7, Ttll11, Tubgcp6, Txndc2,
Tyrobp, Tyrp1, Ube2e2, Ubtd2, Unc45a, Usp12, Utp25, Uxs1, Vapa, Vmo1, Vps13a, Vps8, Wdr48, Wnt10a, Wwc1, Zbtb45, Zdhhc8, Zfand1, Zfp143, Zfp260, Zfp507, Zfp668, Zfp74, Zfp771, ZNF471,
Zscan5b

Down-regulated or lower (300):
Srebf1, Mfsd2a, Glo1, Gabrq, Zfp521, Il17rb, Rpn2, Pde1c, Ca2, St8sia4, Nr4a2, Stk32a, Ebf3, Xbp1, Kif5b, Abhd4, Slc18a2, Sema6a, Gfra1, Osbpl9, SERPINB1, Olig1, Col6a6, Amdhd2, Plcd1,
Plekhg3, Peg10, Trabd, Slc6a9, Fnta, Cgrrf1, Amigo2, Lgals8, Clic4, Vwa1, Slc36a4, Ndrg1, S100a16, Ttyh2, Slc18a1, Ampd3, Btg1, Dpysl5, Selenop, Tspan2, Fzd8, Gjc3, Itgb1bp1, Or6s1, Eps15l1,
Gabrg1, Calb2, Orc3, Arhgef10, Odad2, Dlk1, Serpinh1, Glul, Chst2, Gsdme, Hspb8, Igf2, Plekhf2, Vit, Prss45, Mbp, Kcnj13, Carhsp1, Wscd1, Tmx1, Get1, Gfap, RNASET2, Pbx3, Tfpi,
Adipor2, Slc38a4, LGALS9B, Qki, Amy2b, Sspo, Gc, Abat, Pnck, Bcan, Ctnna3, Hmgcs2, Nts, Tmem63a, Trhr, Slco3a1, Ndufaf2, Rec8, Tbkbp1, Cd81, Fbln1, Nfyc, Ecel1, Grb10, Ca14,
Atp5pf, Ptgds, Atp11a, Irf6, Vav1, Isoc1, Baiap3, Lrrc42, Cep120, Cyp7a1, Vim, Or4c3, Sncaip, Stat3, Kcne4, Entrep1, Galnt1, Fgfr3, Znhit6, Vwf, Cgnl1, Cd63, Sema4g, Cav1, Fabp7,
C1ql2, Nrsn2, Rhog, Slc5a3, Lrig1, Plekhg2, Traf5, Rcan3, Atp1a2, Epgn, Cnn3, Zkscan17, Higd1a, Atf3, Csf1, Endod1, Cmtm5, Sparc, Pcsk6, Gnat1, Rcl1, Lmo1, Fam76b, Cstb, Sox10,
Aldh1l1, Mtrr, Shisal1, Map2k6, Olfml1, Slc38a1, Lpar1, Edem1, Slc29a1, Gpx3, ACSM2A, Apool, Col5a2, Pdgfrb, Slc22a6, Dpysl3, Sema3b, Rxrb, Izumo3, TAS2R7, Daam2, Scarb1, Entpd6, Gatm, Arrdc3,
Tacr3, Crybg3, Cds2, Capza1, Pcdhb1, Zfhx3, Galr1, Csrp1, Atp13a4, Anxa2, Aldoc, Maged2, Cachd1, Dennd5a, Kif18b, Sh2d1b1, Sema6d, Inpp4b, Rfk, Gltp, Zfp423, Sytl3, Cd74, Smoc1, Aspa,
Slc6a12, Pacs2, Adamts1, Magel2, Tbc1d4, Zbtb20, Fgfr1, Pelo, Vat1l, Pmp22, Spag1, Oprm1, Wnt16, Slc6a11, Suv39h2, Gkap1, Ankfn1, Iqcf1, Rftn1, Aldh1a2, Rasgrp3, Trpm3, Plp1, Cryab, Ak8,
Bicc1, Glra3, Ret, Slc4a4, Clic6, Exosc1, Pofut2, Dcn, Tppp3, Slc31a1, Mobp, Hepacam, Adamts2, Lhx5, Snx22, Gal, Aqp4, Ngb, Hopx, Tulp4, Pla2g7, Itih3, Cdh4, Slc4a2, Astl,
Unc5b, Pafah1b3, Ghr, Plekhh1, Dock6, Dbi, Slc17a6, Fgfr2, Ankrd55, Gja1, Plcd4, Ccdc137, C4ORF33, Sox13, Cp, Ets1, Lamb2, Zcchc12, Nfil3, Mag, Col9a1, Lhfpl3, Lat, Slc2a5, Phgdh,
Qdpr, A2m, Clec12a, Slc67a1, Ece2, Timp3, Mylk, Dgka, Slc8a3, Stom, Tmem176a, Mki67, Alkbh3, Adam30, Lcn9, Fads1, Pigp, Fbxl13, Htr2c, Gmps, Rcbtb2, Parvg, Glra2, Copb2, Optn

Gene set: Primary motor area
